Organism: Homo sapiens
Source: Enrichr library Azimuth 2023
Set type: marker genes of a cell type
Resource: https://azimuth.hubmapconsortium.org/

Genes (9):
ATP1A1, ATP1B1, CACNA2D3, EGF, ESRRB, ESRRG, LINC01762, PTGER3, SLC12A1

Gene list: Kidney-L2-Medullary Thick Ascending Limb
